Organism: Saccharomyces cerevisiae S288C
Source: Gene Ontology annotations
Aspect: biological process
Evidence codes: IBA biological aspect of ancestor

Genes annotated directly (1):
- PCD1 (8-oxo-dGTP diphosphatase): involved in, IBA

GO term: coenzyme A catabolic process
The chemical reactions and pathways resulting in the breakdown of coenzyme A, 3'-phosphoadenosine-(5')diphospho(4')pantatheine, an acyl carrier in many acylation and acyl-transfer reactions in which the intermediate is a thiol ester.
Identifier: GO:0015938
Synonyms: CoA catabolism; coenzyme A breakdown; coenzyme A catabolism; coenzyme A degradation
Parent terms: is a coenzyme A metabolic process; is a sulfur compound catabolic process; is a purine-containing compound catabolic process; is a nucleoside phosphate catabolic process
